Set: rps12
Species: Homo sapiens
Database: Harmonizome dataset GeneRIF Biological Term Annotations
Description: ribosomal protein S12. Ribosomes, the organelles that catalyze protein synthesis, consist of a small 40S subunit and a large 60S subunit. Together these subunits are composed of 4 RNA species and approximately 80 structurally distinct proteins. This gene encodes a ribosomal protein that is a component of the 40S subunit. The protein belongs to the S12E family of ribosomal proteins. It is located in the cytoplasm. Increased expression of this gene in colorectal cancers compared to matched normal colonic mucosa has been observed. As is typical for genes encoding ribosomal proteins, there are multiple processed pseudogenes of this gene dispersed through the genome. [provided by RefSeq, Jul 2008] (NCBI Entrez Gene Database, 6206)
Set type: biological term
Association: gene-biological term associations from literature-supported statements describing functions of genes
Measurement: association by literature curation

Genes (2):
RPS12 S100A4
